cellular response to chemokine
Mus musculus, Gene Ontology annotations

Any process that results in a change in state or activity of a cell (in terms of movement, secretion, enzyme production, gene expression, etc.) as a result of a chemokine stimulus.

Identifier: GO:1990869
Parent terms: is a cellular response to cytokine stimulus; is a response to chemokine
Child terms with annotated genes: chemokine-mediated signaling pathway (90)
Aspect: biological process
Evidence codes: IBA biological aspect of ancestor; IDA direct assay; IEA electronic annotation; IMP mutant phenotype; ISO sequence orthology; ISS sequence or structural similarity

Genes annotated directly (18):
- Ccl21a (C-C motif chemokine ligand 21 (serine)): involved in, IMP (occurs in T cell; has input Ccl21a) PMID:27400149
- Dusp1 (dual specificity phosphatase 1): involved in, IEA; ISO
- Dock8 (dedicator of cytokinesis 8): involved in, IEA; ISO
- Rhoa (ras homolog family member A): involved in, ISS; IEA; ISO
- Reg1 (regenerating islet-derived 1): involved in, IEA
- Slc12a2 (solute carrier family 12, member 2): involved in, IMP (occurs in T cell; has input Ccl21a) PMID:27400149; ISO
- Lox (lysyl oxidase): acts upstream of or within, IMP PMID:18586678
- Zc3h12a (zinc finger CCCH type containing 12A): involved in, IDA PMID:19666473; IEA; ISO
- Grk2 (G protein-coupled receptor kinase 2): involved in, ISO
- Sh2b3 (SH2B adaptor protein 3): acts upstream of or within negative effect, IMP (has input Thpo) PMID:15337790
- Lrch1 (leucine-rich repeats and calponin homology (CH) domain containing 1): involved in, IMP PMID:28028151; IBA; ISO
- Stk39 (serine/threonine kinase 39): involved in, IEA; ISO
- Foxc1 (forkhead box C1): involved in, IMP PMID:18187037
- Oxsr1 (oxidative-stress responsive 1): involved in, IMP (occurs in T cell; has input Ccl21a) PMID:27400149; IEA; ISO
- Ripor2 (RHO family interacting cell polarization regulator 2): involved in, IMP PMID:25588844; ISS; ISO
- Cxcl12 (C-X-C motif chemokine ligand 12): involved in, ISO
- Ripor1 (RHO family interacting cell polarization regulator 1): involved in, ISO
- Wnk1 (WNK lysine deficient protein kinase 1): involved in, IMP (occurs in T cell; has input Ccl21a) PMID:27400149; IEA; ISO

Further genes annotated to more specific terms (83):
Ackr1, Ackr2, Ackr3, Ackr4, Arrb2, Ccl1, Ccl11, Ccl12, Ccl19, Ccl2, Ccl21b, Ccl21c, Ccl22, Ccl24, Ccl25, Ccl26, Ccl3, Ccl4, Ccl5, Ccl6, Ccl7, Ccl8, Ccl9, Ccr1, Ccr10,
Ccr1l1, Ccr2, Ccr3, Ccr4, Ccr5, Ccr6, Ccr7, Ccr8, Ccr9, Ccrl2, Cib1, Cx3cl1, Cx3cr1, Cxcl10, Cxcl13, Cxcl17, Cxcl5, Cxcl9, Cxcr1, Cxcr2, Cxcr3, Cxcr4, Cxcr5, Cxcr6, Entrep1,
Gnai1, Gpr25, Gpr35, Gpr75, Itch, Jak2, Lyn, Mas1, Mpl, Mrgpra2a, Mrgpra3, Mrgpra4, Mrgpra5, Mrgpra8, Mrgpra9, Mrgprb1, Mrgprb2, Mrgprb3, Mrgprb4, Mrgprb5, Mrgprb8, Mrgprx1, Mrgprx2, Muc19, Ptk2b,
Rbm15, Stat5a, Tff2, Thpo, Trem2, Wbp1l, Xcl1, Xcr1
